Transcription factor: ZNF761 (zinc finger protein 761)
Species: Homo sapiens
Database: ChEA3 tissue library, urinary
Content: genes co-expressed with the factor in samples of this tissue

Co-expressed genes (300):
ZNF550, MRPS31P5, RP1-283E3.4, TIRAP, SLC71A3P, PARGP1, SUGT1P3, AC093642.5, SERHL2, NKAPP1, CHRNB2, RP11-686G8.1, ZNF813, RP11-69H7.2, SUGT1, UBE2Q2P1, RP11-212P7.1, CSNK1G1, ZC3H12B, VDAC1P8, KRT18P7, RP11-848P1.9, ZC3H10, RP11-401E9.3, SLC25A51,
LINC01347, ADAM20P1, RP11-252A24.2, AC129778.2, GPR79P, ZNF23, LRRC37BP1, SPDYE15, SPECC1L-ADORA2A, LINC00674, C10orf143, RP11-295P9.13, RP11-6B6.3, HSFY2, CHFR, AC005154.7, ZNF154, RSU1P2, BMS1P4, ALG10, FAM86HP, BMS1P3, TMEM191C, BEND3P3, ADAMTS7P4,
SIGLEC16, TAS2R12P, WASHC2EP, MKRN3, ADAM20, RP11-15H20.8, POLR1HASP, PDXDC2P, ALX3, RP11-98L12.2, CTC-295J13.3, AF011889.5, GLUD1P3, GTF2IP12, PKD2L2, RAB28P5, KLRA1P, ANOS2P, DEFB109B, ZFP90, MISFA, RSU1P3, AC005779.2, TDH, ZNF337,
BMS1P2, DCP1A, PFN1P4, RP11-55J15.2, RP11-303G3.6, MRPL35P3, C20orf204, ADAT1, TRBV27, OR52H2P, PARP4P3, RRN3P2, SVIL2P, ZBTB32, TIMM23B, DEFB109A, RP11-402G3.3, CCDC192, RP11-404P21.9, AC016582.2, RP11-1221G12.2, INHCAP, OR2C3, ZNF512, RP11-402G3.5,
RP11-506B6.7, ZNF969P, RP11-506K19.1, NANOS1, TRGV2, RP11-43F13.1, ACYP2, ENPP7P1, IFITM4P, OR7E12P, ZNF137P, RP1-37E16.12, RP11-574K11.31, TSSK1B, GHRL, RP11-403I13.4, RP11-382B18.5, ZNF596, RP11-15B24.3, ARSLP1, UHRF2P1, CCDC150P1, HCG22, RP11-472I20.5, AC131097.4,
HCG27, AC007875.2, NBPF1, FAM238A, RP11-508N22.9, RP11-505K9.4, RP11-697N18.3, TPTE2P6, CC2D2B, RFPL1, RP11-113D6.10, PPP1R2P1, CTD-2207L17.1, PFN1P8, PGA4, CASP8AP2, RP11-403P17.5, ZNF705A, ZPR1P1, HAPSTR1, PFN1P6, IDSP1, PIK3R6, TEX21P, FAM90A2P,
NPIPB1P, LGALS9DP, HMGN2P35, SLC30A5, CEP164P1, BMS1P21, RP11-77K12.5, ADAM21, ULK4P2, RP11-274B21.13, GOLGA8M, CTD-2313N18.7, ANTXRLP1, AC243587.1, HMGN2P5, AC002429.5, RP3-370M22.8, SPTLC1P1, STPG4, RP13-33H18.1, PPP2R2D, RPL23AP53, SERTM2, SIGLEC22P, APOBEC3F,
RPSAP41, ZNF525, LA16C-306E5.2, TPTEP1, HMGN2P46, RP11-680E19.1, ZNF705EP, RPL23AP34, SPDYE1, RNF103, RP11-231C14.6, RP11-342A23.1, PKD1L3, H3P4, DEFB109D, RP11-458D21.5, ZNF718, BLID, CD99P1, RP11-454P7.3, AP002884.2, SLC25A18, RP11-236F9.2, RP11-192N10.2, PGA5,
RP11-848G14.2, OR5BK1P, PHF24, AC092835.2, ZNF518A, RP11-529I21.2, IFT38, TBC1D26, RPL23AP11, RP11-885B4.2, PFN1P3, RP11-672F9.1, RP11-12A20.11, KIZ, AC130709.1, SSUH2, OR8T1P, RAB40A, TEX12, CSAG2, RP4-614O4.11, TRGV1, NUP210P3, MBL3P, RPL23AP64,
OR7E13P, FER1L5, RP11-123K3.4, TMEM231, SPDYE18, SRD5A2, CSPG4P5, SMURF2P1, MIPEPP3, RP11-81A22.5, MYOT, XX-FW81066F1.2, NUDT3, TAOK1, RP1-302G2.5, RP11-478C6.2, AGAP10P, RP11-145E5.5, RP11-403I13.9, RP11-474N8.9, RP5-1173I20.1, RP11-419C5.2, MTERF1, NBPF5P, DUSP19,
RP11-369J21.13, RCL1, TRGV4, STRIP1, MICE, RP11-1223D19.2, RP11-74M13.5, SRP54-AS1, NFATC3, CTD-2285G11.1, WASHC2FP, CCL27, LRRC37A17P, RP11-407P15.1, MRPS31P4, TRGV5, SHISA6, BMS1P7, AL365273.1, RP11-495P10.10, RP11-586K12.13, FAM187B2P, RP11-23J9.7, RP5-937E21.8, RP11-433C9.3,
CHMP4A, UBE2L2, RP3-449O17.1, HEATR4, RP11-727A23.8, RP11-353N4.5, CTXN2, ZNF778, RP11-403F21.4, RP4-777O23.3, AL135791.1, C3orf86P, RPL23AP87, UBE2Q2P6, KIAA1614, LMAN1L, FUT4, RPL23AP1, RP11-244K5.6, SEPTIN7P6, RP11-266K4.1, TANGO6, FAM184B, RP11-795F19.5, PGBD4P3
